Organism: Gallus gallus
Source: miEAA, MirGeneDB node family precursor

microRNAs (1):
- gga-mir-1641

microRNA set: Archosauria
